Organism: Homo sapiens
Source: miEAA, NPInter mature

microRNAs (1):
- hsa-miR-106a-3p

microRNA set: RP11-9E13.2
